Gene set: MMGT1
Species: Homo sapiens
Database: Harmonizome dataset Pathway Commons Protein-Protein Interactions
Description: membrane magnesium transporter 1.  (NCBI Entrez Gene Database, 93380)
Link: http://www.ncbi.nlm.nih.gov/gene/93380
Set type: interacting protein
Association: protein-protein associations from low-throughput or high-throughput protein-protein interaction data
Measurement: association by data aggregation

Genes (40):
- ABCC2 (ATP binding cassette subfamily C member 2)
- APP (amyloid beta precursor protein)
- CKAP4 (cytoskeleton associated protein 4)
- CORO1C (coronin 1C)
- COX4I1 (cytochrome c oxidase subunit 4I1)
- COX5A (cytochrome c oxidase subunit 5A)
- COX6B1 (cytochrome c oxidase subunit 6B1)
- DHX15 (DEAH-box helicase 15)
- DLAT (dihydrolipoamide S-acetyltransferase)
- ELAVL1 (ELAV like RNA binding protein 1)
- ENDOD1 (endonuclease domain containing 1)
- ERLEC1 (endoplasmic reticulum lectin 1)
- FBXO6 (F-box protein 6)
- FLOT2 (flotillin 2)
- KIAA2013 (KIAA2013)
- LMAN1 (lectin, mannose binding 1)
- LMAN2 (lectin, mannose binding 2)
- MPV17 (mitochondrial inner membrane protein MPV17)
- MRPL1 (mitochondrial ribosomal protein L1)
- MTX2 (metaxin 2)
- NDUFA12 (NADH:ubiquinone oxidoreductase subunit A12)
- NDUFB10 (NADH:ubiquinone oxidoreductase subunit B10)
- NDUFB8 (NADH:ubiquinone oxidoreductase subunit B8)
- OCIAD2 (OCIA domain containing 2)
- PDIA3 (protein disulfide isomerase family A member 3)
- PHB1 (prohibitin 1)
- PHB2 (prohibitin 2)
- PLSCR1 (phospholipid scramblase 1)
- PRDX4 (peroxiredoxin 4)
- SEL1L (SEL1L adaptor subunit of SYVN1 ubiquitin ligase)
- STOML2 (stomatin like 2)
- TM9SF2 (transmembrane 9 superfamily member 2)
- TOMM40 (translocase of outer mitochondrial membrane 40)
- TXNDC5 (thioredoxin domain containing 5)
- UBC (ubiquitin C)
- UGGT1 (UDP-glucose glycoprotein glucosyltransferase 1)
- VCP (valosin containing protein)
- VDAC1 (voltage dependent anion channel 1)
- VDAC2 (voltage dependent anion channel 2)
- VDAC3 (voltage dependent anion channel 3)
